Gene set: SIBDR(WBbt:0004979)
Species: Caenorhabditis elegans
Database: WormEnrichr library Anatomic Associations WormBase 2018
Set type: genes associated with an anatomical structure

Genes (18):
acr-15, acr-16, ceh-24, cho-1, dop-2, fax-1, glr-5, grk-2, inx-12, inx-9, rig-6, syg-1, tmc-1, unc-17, unc-42, unc-7, unc-9, vab-8
